Phenotype: Short telomere length
Species: Homo sapiens
Database: Human Phenotype Ontology gene annotations
Description: An abnormal reduction in telomere length. Telomeres are non-coding, repetitive sequences of DNA at the ends of the chromosomes of eukaryotic cells which become shorter as cells divide, and when telomere attrition reaches its limit, cell proliferation arrest, senescence, and apoptosis can occur.
Identifier: HP:0031413
Parent terms: is a Abnormal telomere morphology

Genes with this phenotype in their diseases (14):
- ACD (ACD shelterin complex subunit and telomerase recruitment factor): dyskeratosis congenita, autosomal dominant 6 (OMIM:616553, 3/3)
- MDM4 (MDM4 regulator of p53): bone marrow failure syndrome 6 (OMIM:618849)
- NHEJ1 (non-homologous end joining factor 1): Cernunnos-XLF deficiency (OMIM:611291, 2/2)
- NOP10 (NOP10 ribonucleoprotein): pulmonary fibrosis and/or bone marrow failure syndrome, telomere-related, 9 (OMIM:620400, 5/5)
- PARN (poly(A)-specific ribonuclease): pulmonary fibrosis and/or bone marrow failure, Telomere-related, 4 (OMIM:616371); dyskeratosis congenita, autosomal recessive 6 (OMIM:616353, 3/3)
- POT1 (protection of telomeres 1): pulmonary fibrosis and/or bone marrow failure syndrome, telomere-related, 8 (OMIM:620367, 4/4)
- RPA1 (replication protein A1): pulmonary fibrosis and/or bone marrow failure, telomere-related, 6 (OMIM:619767, 4/4)
- RTEL1 (regulator of telomere elongation helicase 1): pulmonary fibrosis and/or bone marrow failure, Telomere-related, 3 (OMIM:616373)
- TERT (telomerase reverse transcriptase): pulmonary fibrosis and/or bone marrow failure, Telomere-related, 1 (OMIM:614742, 17/17)
- TINF2 (TERF1 interacting nuclear factor 2): Revesz syndrome (OMIM:268130, 2/2); dyskeratosis congenita, autosomal dominant 3 (OMIM:613990, 11/12)
- TP53 (tumor protein p53): bone marrow failure syndrome 5 (OMIM:618165, 2/2)
- TYMS (thymidylate synthetase): digenic dyskeratosis congenita (OMIM:620040, 2/3)
- WRAP53 (WD repeat containing antisense to TP53): dyskeratosis congenita, autosomal recessive 3 (OMIM:613988, 2/2)
- ZCCHC8 (zinc finger CCHC-type containing 8): pulmonary fibrosis and/or bone marrow failure, telomere-related, 5 (OMIM:618674)

Genes in whose patients this phenotype was looked for and not seen (1):
- DNAJC21 (DnaJ heat shock protein family (Hsp40) member C21): bone marrow failure syndrome 3 (OMIM:617052, 0/4)
